Gene list: HARMINE
Species: Homo sapiens
Database: Enrichr library DGIdb Drug Targets 2024
Set type: protein targets of a drug or compound
Resource: https://dgidb.org/

Genes (14):
APEX1 CLK1 CLK2 CLK3 CLK4 CYP1A2 CYP3A4 DYRK1A DYRK1B DYRK2 DYRK3 HSD17B10 MAOA NFE2L2
